Organism: Danio rerio
Source: ZFIN single-gene phenotypes, by affected structure or process
Aspect: biological process

Genes whose perturbation gives this phenotype (16):
- chd7 (chromodomain helicase DNA binding protein 7): (increased occurrence) chd7<ck004a/+> ZDB-PUB-191015-18
- cln8 (CLN8 transmembrane ER and ERGIC protein): (increased process quality) cln8<irc2/irc2> (AB) ZDB-PUB-250111-3
- dab1a (DAB adaptor protein 1a): (process quality) dab1a<ic3031/ic3031> ZDB-PUB-191015-11
- dhcr7 (7-dehydrocholesterol reductase): (decreased process quality) dhcr7<oi14/oi14> ZDB-PUB-240417-4
- dnmt3aa (DNA methyltransferase 3 alpha a): (increased occurrence) dnmt3aa<cy53/cy53> ZDB-PUB-201120-86
- dnmt3ab (DNA methyltransferase 3 alpha b): (decreased occurrence) dnmt3ab<cy54/cy54> ZDB-PUB-201120-86; (increased occurrence) dnmt3ab<cy54/cy54> ZDB-PUB-201120-86
- ednraa (endothelin receptor type Aa): (increased occurrence) ednraa<tj262/tj262> (AB) ZDB-PUB-190301-5
- fcsk (fucose kinase): (decreased process quality) fcsk<hzu301/hzu301> (AB) ZDB-PUB-250307-29
- fgfr1a (fibroblast growth factor receptor 1a): (increased duration) fgfr1a<t2227/t2227> ZDB-PUB-111013-15; (increased occurrence) fgfr1a<t2227/t2227> ZDB-PUB-111013-15; (increased occurrence) fgfr1a<t2227/t2227> ZDB-PUB-171225-1; 1 more
- hrh3 (histamine receptor H3): (decreased occurrence) hrh3<uol1/uol1> ZDB-PUB-200804-2
- lepa (leptin a): (process quality) lepa<cy50/cy50> ZDB-PUB-181216-4
- lpar3 (lysophosphatidic acid receptor 3): (decreased occurrence) lpar3<cy52/cy52> ZDB-PUB-200426-2
- lrrtm4l1 (leucine rich repeat transmembrane neuronal 4 like 1): (decreased process quality) lrrtm4l1<sa21708/sa21708> ZDB-PUB-250405-4
- neu1 (neuraminidase 1): (decreased occurrence) neu1<zf3377/zf3377> ZDB-PUB-210701-5
- nos1 (nitric oxide synthase 1 (neuronal)): (decreased occurrence) nos1<sh336/sh336> ZDB-PUB-170928-4
- npy (neuropeptide Y): (decreased occurrence) npy<kgs1/kgs1> ZDB-PUB-200422-23; (decreased occurrence) npy<kgs2/kgs2> ZDB-PUB-200422-23

Phenotype: aggressive behavior
A behavioral interaction between organisms in which one organism has the intention of inflicting physical damage on another individual.
Identifier: GO:0002118
Synonyms: aggression
Parent terms: is a behavior
